# regulation of Schwann cell proliferation

Organism: Rattus norvegicus
Source: Gene Ontology annotations
Aspect: biological process
Evidence codes: ISO sequence orthology

Any process that modulates the frequency or rate of multiplication or reproduction of Schwann cells, resulting in the expansion of their population. Schwann cells are a type of glial cell in the peripheral nervous system.

Genes annotated directly (1):
- Pmp22 (peripheral myelin protein 22): acts upstream of or within, ISO

Further genes annotated to more specific terms (14):
- Sox10 (SRY-box transcription factor 10)
- Mir182 (microRNA 182)
- Dicer1 (dicer 1 ribonuclease III)
- Rnf10 (ring finger protein 10)
- Fas (Fas cell surface death receptor)
- Ascl2 (achaete-scute family bHLH transcription factor 2)
- Ski (Ski proto-oncogene)
- Runx2 (RUNX family transcription factor 2)
- Nrg1 (neuregulin 1)
- Mir222 (microRNA 222)
- Gfap (glial fibrillary acidic protein)
- Fgf9 (fibroblast growth factor 9)
- Cers2 (ceramide synthase 2)
- Mir221 (microRNA 221)

Identifier: GO:0010624
Parent terms: is a regulation of glial cell proliferation
Regulates: regulates Schwann cell proliferation
Child terms with annotated genes: positive regulation of Schwann cell proliferation (6); negative regulation of Schwann cell proliferation (8)
